Organism: Homo sapiens
Source: miEAA, GO Annotations indirect mature

microRNAs (12):
- hsa-miR-1-3p
- hsa-miR-129-5p
- hsa-miR-186-5p
- hsa-miR-21-5p
- hsa-miR-223-3p
- hsa-miR-34b-3p
- hsa-miR-451a
- hsa-miR-491-3p
- hsa-miR-495-3p
- hsa-miR-508-5p
- hsa-miR-873-5p
- hsa-miR-9-3p

microRNA set: terpenoid transport (GO:0046865)
